Organism: Homo sapiens
Source: Enrichr library Rummagene signatures
Set type: gene sets mined from supplementary tables of open-access papers
Resource: https://rummagene.com/

Labelled down (1553):
ESPL1, TANGO6, ATF7IP2, ZNF670, GGT6, NEFH, TKFC, FBXO45, FZD4, ARL3, ZG16B, RFC4, JPT1, CCNB1, ALDOC, H3C2, WDHD1, MIB2, SF1, CDKL1, SNRPA, HOXA5, SRRM2, WWC1, AXIN1,
METTL2B, USP51, DAGLB, PTTG2, GRPR, IFT57, ARID1B, CAP2, ZCCHC17, GPC5, APOBEC3G, HUNK, TMEM258, CYB5D1, PRKCD, VPS26B, MCM4, CD83, ZWINT, ITPK1, FOXRED2, CDC123, SLC38A2, H3C13, ERI2,
POLR1G, ALDH7A1, UBE2T, FABP5, MDK, FANCM, ESR1, RFT1, KCNK13, KIF26A, SYNGR1, ARHGAP44, XYLT2, FEN1, TMEM64, LIN7A, FMN1, CCDC71, URB2, TRMT5, SLC33A1, PTMA, PARP16, GABPB1, CCDC106,
FARP1, UPF3A, TPGS2, SECISBP2, SUSD2, EHMT1, ATAD5, MACROH2A2, TMEM267, HMGN2, NRG4, HAGHL, TRMU, HLA-DRB5, ARRDC3, SETD6, GNG7, CHRM4, TSLIG1, PRR11, TUBA3D, LACTB2, DSCC1, NAPRT, NOP16,
PPAT, GATA3, SIX2, TTF2, JTB, KCNK6, MRFAP1, CCDC88A, DOK6, H4C14, TMEM26, NR4A2, RPLP0P6, WDCP, L2HGDH, SORD, NELFCD, PCBP1, FASN, BCS1L, RCOR2, MAT2A, ZBTB9, KICS2, CEP43,
INPP5F, WASHC2C, IL2RB, CHD9, MT2A, LRRC56, UCK2, DCXR, PCLAF, H1-0, GPD2, C8orf44-SGK3, ARHGDIG, NPPC, ZNF836, MCM3, CENPF, TMEM120B, SDF4, MDN1, GRK4, EEPD1, CCNA2, RBL1, CLTC,
FANCI, ZNF558, CDCA8, KCNE4, PAGR1, FGF18, CISH, SLC4A3, UBP1, IL17RB, XRCC3, PIM1, DCBLD2, TOM1L1, GNG13, SCAMP1, NOP56, PRDX2, U2SURP, AGBL5, ZNF124, EEF2KMT, AURKA, MKI67, KRT6B,
IVD, RTN4RL1, SRSF2, MREG, IPO13, ZNF841, RNASEH2C, SNAI1, NANOS1, NMUR1, SIGIRR, A4GALT, RRAGD, ZNF398, H4C2, RBM24, ALG10, ARMCX4, FAM78B, RGS11, HSPB8, SLC35D4, COMMD10, SHCBP1, SMC4,
NCKAP5, BCL7A, MRPS26, GRTP1, ZNF569, H2AX, MIS18A, IFITM10, MPST, THAP11, SMARCE1, LARP7, NUP210, SYNCRIP, AMFR, PCBD2, TSKU, ST8SIA6, POLD3, ZNF367, FGFRL1, PCID2, NDE1, FJX1, ELOVL6,
TIFA, NMRK1, ZNF703, TIMM13, TMIE, UBE2G2, TSLIG3B, KRT6A, AMER1, SRSF8, COX7A2L, HSPA4L, EDRF1, RPRD1A, FAM120C, E2F2, FREM2, SERPINB9, PTP4A2, BHLHE41, MCEE, NET1, ZNF672, TSSK6, ZSCAN5DP,
RPL21, TFDP3, MCMBP, HNRNPR, HLA-DRB3, ADRA2A, ELMOD2, SMIM14, RPLP0, RHOB, PRPS2, ZNF431, PDCD11, KCNC1, METTL2A, SLF1, COL18A1, SYCE1L, SMN1, FN3K, GNA14, CDK4, FKBP4, CAT, NEK4,
EMCN, BAZ1B, ZNF275, ZFP14, CCDC12, PHYKPL, DUT, CRYGS, NPTX1, SCNN1B, RUMY3, PRLR, TONSL, ADGRA3, CILP2, ZIC5, ZNF722, DPP7, KRTCAP3, ARFGEF1, NCBP1, MAD2L1, NAP1L1, P2RX2, SOCS1,
SMTNL2, ZNF790, MRFAP1L1, CMBL, CD2BP2, DPY19L2P1, TMEM97, ADI1, CASTOR3P, PREX1, ALDH6A1, SPC24, H4C13, APOBEC3B, H4C12, TRPC1, SUPT16H, PLEKHA7, PCNA, SLC25A10, MEGF9, CGNL1, FOXF1, SRSF10, HNRNPA1,
IMP4, NR1D1, PLBD1, POLD2, CEP78, MCM2, DEPDC1, ZDHHC22, STC1, VWA2, RASAL3, SLC16A14, SMCO3, SLC39A6, VEGFB, GMEB1, JAK3, GRIK3, CHRD, TYK2, SCAF11, ZBTB35, SOX3, MAX, GPATCH2,
ACKR3, RARA, EPHA8, SNAPC4, STMN1, TK1, PPM1M, RHOBTB3, UPK3A, CFAP126, ZMIZ1, IPO4, EIF4B, SLC25A39, RAD51C, ZBTB10, ZNF286A, SLITRK1, SERF2, HPDL, TMPO, DIDO1, DDX39A, GSTM4, BRAF,
PEX11A, CCDC34, HMGN1, GFRA1, NDC80, WHRN, MBD4, SLC37A4, USP45, GPR75, LRRFIP2, TRIM28, TRIB2, FH, SENP3, PRKX, PIP4K2A, POM121, ELP4, TOP2A, TFF1, PRR22, ANAPC5, RAPGEFL1, GINS1,
MYBL2, CNIH4, TSEN34, RUMY4, TM4SF1, DPH6, H2AJ, RFXAP, TNFRSF11B, UST, ANTXR1, CKAP2, EMP2, BCAM, PGR, SPCS2, SP1, GRK5, POU3F2, PELI1, RNF41, DENR, TOPBP1, BCL7B, MAGI1,
FADS2, SEC22A, KRT24, H3C14, ZNF506, ATG3, CHEK1, RAMP1, HAUS7, NDUFC2-KCTD14, DHRS2, ZNF239, H4C16, HAS3, DHTKD1, BAMBI, H2AZ2, PTTG3P, MYBL1, KCTD12, DIRAS2, KRI1, RSAD1, HDAC11, WNT16,
DCPH1, BCAP29, CBX5, ZNF879, LMLN, ZNF418, STC2, RAP1A, HDDC3, BRI3BP, GINS2, PDCD10, ZBTB2, DNAJC12, ESD, FBXW8, CYP4F22, ASTL, NHSL1, PRIM1, TFB2M, SOX18, RPS24, CKS1B, SMUG1,
ZNF679, LMBR1, RET, OSGEP, ELP2, ZBTB45, GON7, SEMA3G, LSS, GTF2H2C, CHST1, ASCL2, RNASE10, CDC6, MINDY1, SUSD4, SPG21, TIMELESS, RSKR, CXCL12, MECOM, CCDC88C, DTL, HAUS5, BUB1,
CDT1, CINP, APOBEC3F, WDR4, RORC, ZNF397, PRRT2, EBF4, EXOSC9, RAD18, FABP5P3, C5AR2, LRRC26, ISYNA1, H2BC13, GARNL3, GEMIN4, CNOT1, NKAPD1, METTL9, ING5, THEM4, PARP2, TWSG1, AP4M1,
PFAS, EIF4E, CDK1, CCDC183, GMPPB, DDX11, FNBP4, ICOSLG, DSN1, SMNDC1, FRAS1, METTL26, COX6C, MBOAT1, SLC25A40, RFPL1, FANCG, TUBA3C, VCP, HACD3, FBL, NSD1, PKDREJ, ZNF639, SRGAP2,
TEX19, HMBS, C5, PBX4, SPATA9, RPS15, TXNDC16, NEIL3, IMPACT, TMTC1, FAM86B1, KAZN, PALM2AKAP2, RFPL2, GAMT, PMM2, H4C8, UMPS, ATG16L2, OSTF1, USP19, GSC, UNC119, LDHD, MOCOS,
PUS7, CIAO1, CDC20, ZNF566, ARL4A, ZFPM1, SFXN5, TROAP, DCDC2, MRPL16, XRCC2, GAA, PHPT1, KRT6C, KIFC1, RNF144A, GPX4, EXOSC6, HNRNPCL1, ADAM12, WDR89, MCCC2, E2F1, ATP11A, UBE2S,
PTPRG, ZNF880, TIAM1, GSE1, EGR1, ELOVL3, H3C15, NXF1, MTR, SCD, SMG1, GREB1, MCM5, SRFBP1, IRS1, PBK, MPHOSPH9, SH2B3, ALX4, ZYG11A, GPAM, FBXL22, MATN2, PCDHB11, MED17,
RGMB, PCDHGA8, HMGB2, PLD6, ZNRF1, DPY19L2P2, WNT2B, SNRNP48, SELENBP1, LRFN2, TBX2, MPHOSPH10, CHPT1, TBC1D12, MCM10, SLC9B2, TYSND1, NUP188, CAAP1, PLXNB1, STK11, AOC3, ORC1, FOS, SAMD15,
G2E3, GRM4, GSTM3, TMEM223, NDUFC2, TOP1MT, SCAMP2, DDX12P, LSM4, H4C4, TENM3, SIVA1, RPS8, ZNF735, COPS9, BBC3, RIOK1, INKA2, SGK3, ERN1, H2AC25, APPL1, UFSP1, ADAMTS12, TACC2,
OR2B6, LDOC1, UNG, XBP1, SRSF3, MT1X, SRGAP3, AP3S2, MTBP, POU3F1, ZNF333, BDH1, INTS5, SSR1, HCAR3, NEK2, MESP1, KLHL11, TBC1D30, BCL2, MVD, WFIKKN1, IMPA2, NDUFAF3, ZNF354C,
TMSB15A, ZSCAN5C, FIGNL1, BRICD5, JUND, DOT1L, FBXO39, ICAM5, DBP, DEK, ADAT2, SPDL1, RRM2, RNASEH2B, SLC35E2A, PCLO, VAMP3, PCDHB13, TLCD1, SMIM15, ZNF420, SUV39H1, SIX1, KRT222, PCSK2,
RMDN1, MRPS21, POLI, WRAP53, GPHA2, MANEA, SGCG, ZNF267, PMM1, LPIN1, CUL9, SLC5A5, FAM216A, RFPL4AL1, TOB1, P2RY2, OTUD6B, USP1, NDFIP1, H4C1, SPC25, PADI2, SHH, CKS2, NPNT,
ACBD7, EEF1AKMT2, HS2ST1, RHBDD1, HNRNPA1L3, TFDP1, ENHO, NCAPG2, TLR5, DDIT3, PRP4K, LDAH, PARD6B, PIF1, IL17D, KIAA0930, KIF11, DDX21, FICD, MME, FKBP11, IGDCC3, MPPED2, RAB3B, IFT38,
CSTA, IRX3, DNA2, ENDOV, SEH1L, FRAT1, CYP4F11, AURKB, JARID2, DUSP2, DDX11L8, LENG9, PPP6R2, ANAPC1, CYP4F12, ORC6, STING1, RMI1, POLR2H, EIF4G1, NPAT, RPS26P11, MCM6, BTBD2, UBAP1L,
H2AC8, ZBED3, HAUS2, CTU1, NPRL3, HTRA1, SLC6A6, PPP1R3D, CST3, ISOC1, DHX34, ODC1, PCDHGC3, SMN2, ZNF557, RFLNB, ZNF263, VHL, AP1S2, MDH2, POLD1, SMIM45, SAXO6, KIT, ZSCAN5A,
NOAZFP, SAMD1, KCNK5, PRC1, RHOU, FAM156A, WDR97, POP7, TPD52L1, TMEM213, NRARP, NOXRED1, MBLAC2, THOC2, TMEM238, MCUB, H3-5, TSEN54, INTS15, KIF14, WDR41, LOXL4, CELSR2, PLIN5, GMPS,
MCRIP2, AARS1, SGO1, SLC2A1, CHRNB2, KDM2B, CAMKMT, WDR6, RBM39, TUB, CHAMP1, SLC35A2, ZNF486, POM121B, LAGE3, REEP5, H3-3A, DUSP28, MIS18BP1, HIPK2, METTL21A, TBX4, CASZ1, HEPHL1, NRTN,
CIT, ZDHHC6, MZT1, RSBN1, SACK1D, DDX50, SNX33, HES1, RFWD3, ADCY1, TTL, ZNF136, MRPL52, PLIN4, ATP5MJ, ENTR1, KIF18B, MAN1C1, SMAD7, RWDD2A, PCDHA9, THUMPD3, AP1B1, TMED8, NUP155,
NT5DC3, NAPB, ARL1, RCN3, BRIX1, TRA2B, TMEM70, OR2A4, TRPM7, HNRNPCL4, KIF4A, GUSB, NCOR2, CCND1, SAPCD2, MACF1, CES2, YEATS4, PASK, DEPDC1B, KCNF1, TUSC1, SIAH2, POGLUT1, CISD2,
RUVBL1, KAZALD1, CD44, EPOR, SF3A3, HASPIN, PYCR1, SRSF1, TSPEAR, A1BG, IGFBP4, HOMER2, RAMP3, OSTC, MAPKAPK5, INSYN1, GPR139, COX5A, SELENOI, LRRC19, TIMM8A, MRPL34, FAM149B1, ARSK, CCDC57,
PDCD7, KIF4B, IMP3, CEP83, MAN2A2, CDK2, SRRT, PLK1, INCENP, ITGB5, PPM1L, PGP, GNB1L, XPO1, NHERF1, MUC16, COPS8, RBBP8, SLC25A15, TMA16, HSD11B2, SLC39A3, FAM20B, SRD5A3, SOCS3,
LUC7L3, MMS22L, CASTOR2, RCL1, SERTAD2, STARD10, RFC3, LZTS2, SLC35E2B, PGM3, PTTG1, CLPX, DIRAS1, HIBADH, ZNRF3, NPY1R, NXPH3, FUBP1, ALG10B, CWC15, IRAK4, AKAP1, NCAM2, CTDSPL2, RAB11FIP4,
YJEFN3, CLEC11A, RUMY2, VKORC1L1, CPSF4, SSRP1, PLEKHH1, TCFL5, YKT6, ZCCHC18, AR, PSMC3IP, SLITRK4, RAB27A, PPFIBP1, ATPSCKMT, PCNX4, NECAB1, DPY19L2, SUGP2, CYP27B1, RPL14, SLC25A37, BSN, PARS2,
PLLP, TEF, H4C11, INHA, VWF, FOXN1, PDE3B, DDX51, ACTL10, NEK8, SUB1, CASTOR1, IRF2BP1, ALKBH2, TLE1, LRP2, B4GALT2, NUCLEOLIN, MALRD1, RBP3, FADS1, DGKZ, TPBG, CLMP, RASGRP1,
ELOVL2, SUMO2, IRS2, OCEL1, ALKBH5, CSPG4, GALK2, ARC, FOXM1, HCAR2, SERBP1, GPBP1, BHLHA15, ZBTB24, RPF2, SYT12, RPS26, OAZ1, EPHA10, KPNA2, SH3BP5, BLOC1S3, SF3B3, DESI2, PDP2,
H4C9, FTO, GTPBP3, SH3BP1, NDRG2, SYNE3, GTF2IRD2, TCOF1, ASF1B, PYCR3, MRPS34, DOCK1, HNRNPUL2, ZFYVE19, RCCD1, SNX24, INPP5J, EXOSC2, TTC5, DNAH17, RAD17, OCIAD1, NXNL2, EPOP, SLC25A1,
PHETA2, SOBP, HAUS1, PMS2, PEBP1, PCDHGB1, SLC30A5, DEGS2, OGFOD1, FOXC1, VPS9D1, DEPDC5, ASPM, MN1, MSL2, HLF, IQGAP3, NUDT21, H4C15, SNIP1, TLK2, FBP1, ZCCHC12, RECQL4, ZNF428,
SCUBE2, PPIG, AGR3, WASHC2A, EFHD1, ZFP36L2, HIRIP3, IRX5, PRKAR2B, KLHL14, BBS4, HNRNPCL2, ACSBG2, EMX1, GLTP, CA12, CXXC5, NBEAL2, DNAJC9, MED13L, THEM6, CNKSR3, ALDH9A1, RAB30, CHAF1A,
USP48, APOBEC3H, SMC1A, EIF4A3, PDXP, DENND4A, LINGO1, SFPQ, NR0B2, IMPDH2, LRP4, CELSR1, PAX9, H2AC20, SGO2, RCC2, OAZ2, FGFBP3, CHTF18, IRF9, ANKRA2, MICOS10, PHLDA1, TAF6, PCDHB8,
HMGCS1, TTLL12, PAXBP1, NR2C2AP, RSL24D1, ATF1, EIF1AX, CEP55, RAB3IP, TMBIM4, TPP2, CNOT10, KDM4C, ZDHHC14, MSI1, TMEM256, NEU3, GTF2IRD2B, HNRNPA0, SAYSD1, TACC3, COL9A2, GPR158, SLC16A9, NARS2,
CD47, RASL11A, OR2A7, PHF6, KBTBD7, LIG3, SULT2B1, ARHGAP11A, CDCA4, SELENOP, MSANTD1, TMEM164, PLGRKT, RNF130, RFPL4A, LRG1, PCDHGB7, WRN, SFXN2, H2AC4, TMEM42, AMH, NMNAT1, FRMD3, KIAA1958,
PDK3, IGFBP5, RNF168, PCDHB12, DMC1, TMEM115, SAG, PPP2R2D, LYRM7, TDRD1, TRMT10C, TMED10, EGR3, TOB2, GID8, PPP1R3E, TIGD3, HNRNPA1L2, SYNDIG1, MAP6D1, SRSF11, CENPU, SHC4, ACYP2, RHBDL1,
CCDC85B, PCYOX1, DLX3, FZD8, SLC39A11, RAB31, NOM1, GABPB2, MDM4, ZNF429, POM121C, PPIF, TEX30, TOMM20, VNN1, TPH2, HAUS3, ELAVL1, TCERG1, HSD17B11, DSCAM, OXCT1, GPC4, NRDC, CBY3,
CENPV, CAMKK2, SLC34A2, MND1, AMZ1, GMCL2, CISD1, NUDT3, NMD3, RGS6, ODF2, TDP1, H4C6, ACP3, CYP4F2, GGH, RAB39B, GMCL1, NUP93, NIP7, IFT122, KIF18A, ARMC9, EEF1G, NDUFB2,
IL20, NOS2, FRAT2, FAM156B, NPAS3, EIF1AY, IFI44L, H4C3, BARX2, HMGB3, KIF22, LCMT2, PPP2R5A, MTCL2, SQLE, TRIP13, CYP20A1, TRIM59, ECE1, GLTPD2, DKK1, H1-10, DGKE, H1-5, MFAP2,
POLE, TFAM, DBF4, NOB1, SOWAHB, TMEM9, WNT8B, KLHL15, PRAF2, COQ8A, HDHD5, GTF2H2C_2, CGREF1, TM7SF2, BUB3, GART, DHRS1, HNRNPC, SLC7A5, ZNF286B, PAN2, TTR, MGAT3, H4C5, FDXR,
EFTUD2, CHAF1B, ZNF648, PKN3, TUBGCP4, DPP8, ECI1, TSPAN13, GLDC, CDCA2, RAD21, CFAP97, TMEM209, FOXI1, SYNE4, ELF1, HCAR1, ZNF213, CDCA3, TBC1D15, CD164, TMEM221, RPP25, FAM86B2, TEX15,
NAF1, ABCA3, CHAC2, CCDC125, GLUL, SRBD1, SKP2, PALB2, NASP, L3MBTL1, SPAG5, PM20D2, UGCG, SLC29A1, PAICS, ZSCAN5B, PRKY, ATP1A1, HMGB1, F8, DEPTOR, SCNN1G, NUDCD1, NXT1, PPP2R3B,
RESF1, ADGRD1, PBX1, CABLES1, PGLYRP2, CILP, SLC22A5, DOP1A, CSTF2T, CASKIN1, CCDC78, CPSF6, PYGO1, PROB1, XPOT, MELK, GINS3, PCDHGA9, CHDH, PCDHB15, CABLES2, ARL6IP1, HLA-DRB4, SIRT1, PADI3,
BAG3, PSD2, DKC1, NTHL1, CREB3L2, HOOK1, TATDN2, HELLS, ANXA9, MELTF, PTPRF, CNTROB, H2BC26, BCAT2, RNASEH2A, SYT13, MBTD1, DNPH1, DDX28, ZKSCAN8, SLC16A2, ALG8, GTSE1, ESCO2, EME1,
RAD54L, AMIGO1, GTF2H2, MAPK8, RFPL3, SVIP, KCNJ8, THOC6, PLEKHA1, ZC3H10, MAPK13, PPIA, PROCA1, GAS2L3, NOP58, MSI2, UBL4A, H1-3, RUMY1, CDCA5, JAK2, B4GALNT3, TAS2R14, PRPF19, WDR5B,
PTGES, TTC33, H2BC5, GID4, CCT5, PITPNC1, SLC27A5, SERPINH1, FBXO5, HLA-DRB1, ARMC6, UHRF2, KRT13, ULK3, PDS5B, SIM1, ZFP1, HMGCR, SYCE2, NACAD, PGS1, SAP30, GPR160, WDR76, OXLD1,
SLC39A4, PHKB, NUDT8, GPR135, ZNF318, FZD7, TBXA2R, ARL2, SYT7, CDH26, THRSP, PAIP1, DTYMK, TUBE1, PHF19, ARF6, POLA2, KIAA0753, FOXK2, FTSJ3, ZIC2, HES6, XK, SLC24A3, ATP13A3,
SPRR1A, NALF2, SLC17A7, OIP5, CCNB2, SMC3, HEATR3, ZNF473, APOBEC3D, HIP1, SRSF7, UBE2C, EPM2AIP1, TICRR, NDUFB8, TST, SLC6A14, GLRX, DDX42, PPP4R3B, POLQ, LAPTM4B, POLR2A, TRIM24, FLVCR1,
DCAF17, COA7, MCM7

Set: PMC4792926-ncomms10810-s2.xlsx-list 2 shG9a Down Genes-Gene
Study: PMC4792926
